sulfurtransferase activity
Nakaseomyces glabratus CBS 138, Gene Ontology annotations

Catalysis of the transfer of sulfur atoms from one compound (donor) to another (acceptor).

Identifier: GO:0016783
Synonyms: sulphurtransferase activity
Parent terms: is a transferase activity, transferring sulphur-containing groups
Child terms with annotated genes: lipoate synthase activity (1)
Aspect: molecular function
Evidence codes: IEA electronic annotation

Genes annotated directly (2):
- CAGL0K09064g: enables, IEA
- CAGL0K01529g: enables, IEA

Further genes annotated to more specific terms (1):
CAGL0I10923g
